Laryngeal Squamous Cell Carcinoma
Homo sapiens, Harmonizome dataset DisGeNET Gene-Disease Associations

A laryngeal carcinoma that has_material_basis_in squamous cells. (Human Disease Ontology, DOID_2876)

Link: https://www.disgenet.org/browser/0/1/0/C0280324
Set type: disease
Association: gene-disease associations curated from genetic association studies
Measurement: genetic association by data aggregation from genome-wide association and other genetic association studies

Genes (399):
ABCC1, ACHE, ACTB, ACYP2, ADAMTS3, ADAMTS4, ADAMTS5, ADH1B, AGER, AHR, AIMP1, AKT1, ALB, ALG1, ALG3, ALK, ANKRD36B, ANXA1, ANXA5, APAF1, ARRB1, ASAP1, ASPG, ATF3, ATR,
AURKA, AVP, BAX, BCL10, BCL11A, BCL2, BCL2L12, BMI1, BRCA2, CADM1, CAMSAP1, CASP3, CASP8, CAV1, CAVIN2, CBY1, CCL18, CCN4, CCNA1, CCNB2, CCND1, CCND3, CCNG2, CCR6, CCR7,
CD163, CD274, CD34, CD44, CD47, CD68, CD69, CD82, CD9, CDH1, CDK1, CDK2AP1, CDK8, CDKN1A, CDKN1C, CDKN2A, CDKN2B, CEACAM1, CHAF1A, CHAF1B, CHD5, CHEK1, CIB2, CKAP4, CKS2,
CLDN11, CLDN7, CLPTM1L, CMTM3, CNOT7, CNOT8, CNTNAP2, COX5A, COX8A, CPOX, CRKL, CRP, CRYAB, CTCFL, CTLA4, CTNNB1, CTTN, CXCL2, CXCL5, CXCR2, CYP1A1, CYP2D6, CYP2E1, CYP3A4, CYP3A5,
CYP4F3, DACH1, DAPK1, DCTN6, DCUN1D1, DCUN1D5, DIAPH1, DIAPH2, DIAPH3, DIO1, DNLZ, DNMT1, DNMT3B, E2F1, ECT2, EGFR, EIF4E, ELAVL2, ENG, ENTPD5, EOMES, EPHA7, EPHB6, ERBB2, ERBB3,
ERCC1, ESR1, ESRRG, ETS1, EZH2, EZR, FADD, FADS1, FADS2, FAM107A, FAS, FASLG, FGF1, FGF2, FGF3, FGFR1, FGFR2, FGFR3, FHIT, FLNA, FN1, FOXC1, FOXD4L1, FOXJ1, FOXM1,
FOXO1, FOXP3, FSCN1, GALNT7, GATA6, GBX2, GDE1, GJA1, GMNN, GORASP1, GPER1, GPX1, GRN, GSTK1, GSTM1, GSTM2, GSTM3, GSTT1, HDAC1, HIF1A, HK2, HLA-A, HLA-B, HMGA1, HMGA2,
HMOX1, HOXA9, HOXB13, HOXB9, HOXD13, HPGDS, HPSE, IFI27, IGF1, IGF1R, IGF2, IL10, IL17A, IL1B, IL2RA, ILK, ING1, INPPL1, INTS2, IQGAP1, ISG20, ITGA6, ITPR2, KLK11, KLK4,
KRAS, KRT7, LAT, LGALS1, LILRB1, LMX1B, LOXL4, LTA4H, LZTS2, MAF, MAP2K4, MAPK1, MAPK3, MCM4, MCM7, MDC1, MDM2, MDM4, MIB1, MKI67, MLH1, MMP1, MMP10, MMP13, MMP2,
MMP20, MMP25, MMP3, MMP7, MMP8, MMP9, MMUT, MSH2, MSH3, MSN, MST1R, MT-CO2, MT1A, MT1B, MT1E, MT1F, MT1G, MT1H, MT1M, MT1X, MTA1, MTAP, MTDH, MTNR1A, MYC,
MYCT1, MYLK, MYO5A, NABP1, NAT2, NLRP3, NME1, NOTCH1, NOTCH2, NR4A2, NT5E, OCLN, PARK7, PARP1, PCDH17, PCNA, PDCD4, PDCD5, PDK1, PDPK1, PECAM1, PIK3CA, PIK3CB, PIK3CD, PIK3CG,
PIN1, PKD2, PLAGL2, PLK2, PLOD2, PLXNB1, POMC, POSTN, POTEF, PPIG, PPP1R2C, PPP1R3A, PRDX3, PRKAA1, PRKAA2, PRKAB1, PRKDC, PRLR, PROM1, PRPF31, PSMD9, PTEN, PTGS2, PTK2, PTOV1,
PTPA, PTPRC, PTPRD, PXN, PYCARD, RAF1, RARA, RASSF2, RELA, ROCK1, RPE65, RUNX3, S100A11, S100A4, S100A8, S100B, SATB2, SCLY, SERPINH1, SH3GL2, SIRT1, SLC22A23, SLC39A14, SLC7A11, SLC7A5,
SLCO6A1, SLPI, SMAD2, SNAI1, SOCS1, SOCS2, SOX1, SOX2, SOX4, SPON2, SRY, SSTR2, SSTR5, ST8SIA4, STAT3, STC1, STC2, STK11, STS, SYK, SYT1, TACSTD2, TAL1, TENM1, TERT,
TFPI, TFPI2, TGFBR2, TGFBR3, THBS1, TIAM1, TICAM2, TIMP1, TIMP2, TMED7, TMED7-TICAM2, TNF, TNFRSF10B, TNFRSF1A, TNFSF10, TNFSF13, TOP2A, TP53, TP53BP2, TP63, TRA2B, TRAPPC10, TSR2, TUG1, TXNDC5,
UGT1A1, UHRF1, UVRAG, VCAN, VEGFA, VIM, WEE1, WNK1, WNT1, WNT3A, WNT5A, WRAP53, WT1, WWP1, XRCC1, YAP1, YBX1, ZEB1, ZEB2, ZFX, ZNF107, ZNF654, ZNF667, ZNRD2
